# regulation of meiotic cell cycle

Organism: Homo sapiens
Source: Gene Ontology annotations
Aspect: biological process
Evidence codes: IBA biological aspect of ancestor; IEA electronic annotation; ISS sequence or structural similarity; NAS non-traceable author statement

Any process that modulates the rate or extent of progression through the meiotic cell cycle.

Genes annotated directly (20):
- ANAPC1 (anaphase promoting complex subunit 1): involved in, NAS PMID:15678131
- ANAPC10 (anaphase promoting complex subunit 10): involved in, NAS PMID:15678131
- ANAPC11 (anaphase promoting complex subunit 11): involved in, NAS PMID:15678131
- ANAPC13 (anaphase promoting complex subunit 13): involved in, NAS PMID:15678131
- ANAPC15 (anaphase promoting complex subunit 15): involved in, NAS PMID:15678131
- ANAPC16 (anaphase promoting complex subunit 16): involved in, NAS PMID:15678131
- ANAPC2 (anaphase promoting complex subunit 2): involved in, NAS PMID:15678131
- ANAPC4 (anaphase promoting complex subunit 4): involved in, NAS PMID:15678131
- ANAPC5 (anaphase promoting complex subunit 5): involved in, NAS PMID:15678131
- ANAPC7 (anaphase promoting complex subunit 7): involved in, NAS PMID:15678131
- ASPM (assembly factor for spindle microtubules): involved in, IEA
- CDC16 (cell division cycle 16): involved in, NAS PMID:15678131
- CDC20 (cell division cycle 20): involved in, NAS PMID:15678131
- CDC23 (cell division cycle 23): involved in, NAS PMID:15678131
- CDC26 (cell division cycle 26): involved in, NAS PMID:15678131
- CDC27 (cell division cycle 27): involved in, NAS PMID:15678131
- CNTD1 (cyclin N-terminal domain containing 1): involved in, ISS; IEA
- FZR1 (fizzy and cell division cycle 20 related 1): involved in, NAS PMID:15678131
- METTL3 (methyltransferase 3, N6-adenosine-methyltransferase complex catalytic subunit): involved in, ISS
- SPATA22 (spermatogenesis associated 22): involved in, IBA

Complexes and other annotated entities (3):
- Anaphase-promoting core complex: involved in, NAS PMID:15678131
- Anaphase-promoting complex, CDC20 variant: involved in, NAS PMID:15678131
- Anaphase-promoting complex, FRZ1 variant: involved in, NAS PMID:15678131

Further genes annotated to more specific terms (37):
CDC25A CDC25B CDC25C CHFR DMRT1 DUSP1 FBXO43 FBXO5 HORMAD1 HORMAD2 INSR MAPK15 MEIOC MEIOSIN MOS NANOS2 NPM2 NPPC NPR2 OOEP PDIK1L PKMYT1 PLCB1 PRDM9 PSMA8
RAD1 RAD51AP1 RBM46 REDIC1 SIRT2 STK35 STRA8 TRIP13 TTK WEE2 YTHDC2 ZWINT

Identifier: GO:0051445
Synonyms: meiotic cell cycle modulation; meiotic cell cycle regulation; modulation of meiotic cell cycle progression; regulation of meiotic cell cycle progression; regulation of progression through meiotic cell cycle
Parent terms: is a regulation of cell cycle; is a regulation of reproductive process
Regulates: regulates meiotic cell cycle
Child terms with annotated genes: regulation of meiotic nuclear division (21); positive regulation of meiotic cell cycle (18); negative regulation of meiotic cell cycle (16)
